microRNA set: RNA polymerase III activity (GO:0001056)
Species: Mus musculus
Database: miEAA, GO Annotations indirect mature

microRNAs (33):
mmu-miR-127-3p, mmu-miR-129-1-3p, mmu-miR-129-2-3p, mmu-miR-149-5p, mmu-miR-15a-5p, mmu-miR-17-5p, mmu-miR-1954, mmu-miR-2136, mmu-miR-298-5p, mmu-miR-3064-5p, mmu-miR-3066-5p, mmu-miR-3085-3p, mmu-miR-3087-3p, mmu-miR-3097-3p, mmu-miR-329-3p, mmu-miR-340-5p, mmu-miR-346-5p, mmu-miR-3470b, mmu-miR-3473d, mmu-miR-362-3p, mmu-miR-378a-3p, mmu-miR-3971, mmu-miR-434-3p, mmu-miR-453, mmu-miR-466g,
mmu-miR-5046, mmu-miR-5106, mmu-miR-674-5p, mmu-miR-717, mmu-miR-760-5p, mmu-miR-7a-5p, mmu-miR-7b-5p, mmu-miR-9-5p
